endoplasmic reticulum mannose trimming
Candida dubliniensis CD36, Gene Ontology annotations

Any protein alpha-1,2-demannosylation that takes place in the endoplasmic reticulum quality control compartment (ERQC).

Identifier: GO:1904380
Synonyms: ER mannose trimming; ER protein alpha-1,2-demannosylation; protein alpha-1,2-demannosylation in endoplasmic reticulum; protein alpha-1,2-demannosylation in endoplasmic reticulum quality control compartment; protein alpha-1,2-demannosylation in ER; protein alpha-1,2-demannosylation in ER quality control compartment
Parent terms: is a protein alpha-1,2-demannosylation
Aspect: biological process
Evidence codes: IEA electronic annotation

Genes annotated directly (2):
- CD36_25790 (uncharacterized protein): acts upstream of or within, IEA
- ROT2 (glucan 1,3-alpha-glucosidase ROT2): acts upstream of or within, IEA
